Gene set: falciparum
Species: Homo sapiens
Database: Harmonizome dataset GeneRIF Biological Term Annotations
Set type: biological term
Association: gene-biological term associations from literature-supported statements describing functions of genes
Measurement: association by literature curation

Genes (76):
IL2, IL18, MMP1, EPB41, CCR5, MMP3, HPRT1, GSTM1, SLC4A1, CDKN1A, CD81, ATP2B4, PROCR, CD69, CYBB, HAMP, CX3CL1, FOXP3, ATP2A3, IL4, MBL2, ANGPT2, IFNG, G6PD, HLA-B,
FABP1, AGT, CRP, SPTA1, PKLR, CDKN2A, PF4, HGF, NOS2, CXCR4, HS3ST3B1, CYP1A2, HS3ST3A1, FCMR, HBE1, AQP3, APOE, ACKR1, HBB, GYPC, IL1RN, MMP9, IL21, ADRB2, HLA-DRB1,
IL1B, CR1, GNAS, SLC29A1, STAT6, TPT1, CD36, VEGFA, ICAM1, PRDX2, ENG, SPP1, C5AR1, GYPB, CCL3, HLA-G, FCER2, FCGR2A, MIF-AS1, GSTP1, NCF1, VWF, TNF, IL10, PDE2A,
BSG
